# tRNA wobble uridine modification

Organism: Candida parapsilosis CDC317
Source: Gene Ontology annotations
Aspect: biological process
Evidence codes: IEA electronic annotation

The process in which a uridine at position 34 of a tRNA is post-transcriptionally modified. The wobble nucleoside of the tRNA sequence  (position 34) corresponds to the first position of the anticodon.

Genes annotated directly (3):
- CPAR2_301920 (Elongator subunit): acts upstream of or within, IEA
- NCS2 (Ncs2p): acts upstream of or within, IEA
- MTO1 (tRNA modification protein): acts upstream of or within, IEA

Further genes annotated to more specific terms (4):
CPAR2_201860, CPAR2_403140, ELP3, SPL1

Identifier: GO:0002098
Parent terms: is a tRNA wobble base modification
Child terms with annotated genes: tRNA wobble position uridine thiolation (1); tRNA wobble base 5-methoxycarbonylmethyl-2-thiouridinylation (3)
